Compound: ACETYLCHOLINE CHLORIDE
Species: Homo sapiens
Database: DSigDB
Evidence: approved drug, ChEMBL activity

Targets (1):
- SLC5A7 (solute carrier family 5 member 7): IC50 6264.33 nM; IC50 566.07 nM
